microRNA set: chr12 61818217 61824479
Species: Sus scrofa
Database: miEAA, miRBase Cluster precursor

microRNAs (3):
- ssc-mir-9828-1
- ssc-mir-9828-2
- ssc-mir-9828-3
